Organism: Mus musculus
Source: Enrichr library MGI Mammalian Phenotype Level 4 2024
Set type: genes associated with a phenotype
Resource: http://www.informatics.jax.org/

Genes (97):
Robo1 Hsd11b1 Sav1 Vegfa Igf2r Abca3 Rdh10 Lmnb1 Mapk8ip3 Tmtc3 Gli2 Adamts18 Zswim8 Myog Bmper Fendrr Stk11 Slc7a7 Nfib Selenon Kdm6b Cux1 Gata4 Rarb Ift88
Mycn Sulf2 Stk40 Crh Nubp1 Errfi1 Pthlh Adam17 Man1a2 Fbln1 Fstl1 Stk36 Ascl1 Dph1 Wnt5a Ret Hat1 Hnrnpa3 Wwtr1 Bclaf1 Cep135 Zfp148 Emb Ptk2 Hif3a
Wt1 Git1 Fras1 Nabp2 Cyp1a2 Rcn3 Cebpa Dhcr7 Pdgfra Zfpm2 Atp23 Foxm1 Lfng Foxf1 Cited2 Creb1 Slc23a2 Eln Egfr Cbs Hopx Nr3c1 Tgfb3 Fgf10 Ep300
Fgf18 Adra2b Fgfr2 Tab1 Nog Irx1 Ccn2 Epas1 Cyld Mapk6 Fbn1 Shh Nkx2-1 Fam20b Lyst Pkd2 Dspp Hikeshi Rc3h2 Pygo2 Fen1 Samd1

Set: Abnormal Lung Development MP:0001176
